FOSPHENYTOIN
Homo sapiens, DGIdb

Targets (13):
- CYP2C19 (cytochrome P450 family 2 subfamily C member 19): PharmGKB
- CYP2C9 (cytochrome P450 family 2 subfamily C member 9): PharmGKB
- HLA-B (major histocompatibility complex, class I, B): FDA, PharmGKB
- SCN10A (sodium voltage-gated channel alpha subunit 10): blocker; ChEMBL
- SCN11A (sodium voltage-gated channel alpha subunit 11): blocker; ChEMBL
- SCN1A (sodium voltage-gated channel alpha subunit 1): blocker; ChEMBL
- SCN2A (sodium voltage-gated channel alpha subunit 2): blocker; ChEMBL
- SCN3A (sodium voltage-gated channel alpha subunit 3): blocker; ChEMBL
- SCN4A (sodium voltage-gated channel alpha subunit 4): blocker; ChEMBL
- SCN5A (sodium voltage-gated channel alpha subunit 5): blocker; ChEMBL, TEND, TTD, TdgClinicalTrial
- SCN7A (sodium voltage-gated channel alpha subunit 7): blocker; ChEMBL
- SCN8A (sodium voltage-gated channel alpha subunit 8): blocker; ChEMBL
- SCN9A (sodium voltage-gated channel alpha subunit 9): blocker; ChEMBL
